Organism: Mus musculus
Source: Alliance of Genome Resources curated wild-type expression
Aspect: anatomical structure

Genes expressed here (12):
- Col10a1 (collagen, type X, alpha 1): (TS23, RNA in situ) PMID:21267068
- Col11a1 (collagen, type XI, alpha 1): (TS23, RNA in situ) PMID:21267068
- Cpm (carboxypeptidase M): (TS23, RNA in situ) PMID:21267068
- Dnajb5 (DnaJ heat shock protein family (Hsp40) member B5): (TS23, RNA in situ) PMID:21267068
- Dpyd (dihydropyrimidine dehydrogenase): (TS23, RNA in situ) PMID:21267068
- Fap (fibroblast activation protein): (TS23, RNA in situ) PMID:21267068
- Nat10 (N-acetyltransferase 10): (TS23, RNA in situ) PMID:21267068
- Pitx2 (paired-like homeodomain transcription factor 2): (TS22, knock-in reporter) PMID:17166778
- Slc5a3 (solute carrier family 5 (inositol transporters), member 3): (TS23, RNA in situ) PMID:21267068
- Tnnt3 (troponin T3, skeletal, fast): (TS24, RNA in situ) PMID:11331973
- Zcchc12 (zinc finger, CCHC domain containing 12): (TS23, RNA in situ) PMID:21267068
- Zfp663 (zinc finger protein 663): (TS23, RNA in situ) PMID:21267068

Further genes annotated to more specific terms (17):
- Ar (androgen receptor)
- Ca9 (carbonic anhydrase 9)
- Chrng (cholinergic receptor, nicotinic, gamma polypeptide)
- Fgfr4 (fibroblast growth factor receptor 4)
- Flnc (filamin C, gamma)
- Igf1r (insulin-like growth factor I receptor)
- Mettl21c (methyltransferase 21C, AARS1 lysine)
- Musk (muscle, skeletal, receptor tyrosine kinase)
- Myh7 (myosin, heavy polypeptide 7, cardiac muscle, beta)
- Myh7b (myosin, heavy chain 7B, cardiac muscle, beta)
- Myl3 (myosin, light polypeptide 3)
- Myl4 (myosin, light polypeptide 4)
- Mymx (myomixer, myoblast fusion factor)
- Nxpe2 (neurexophilin and PC-esterase domain family, member 2)
- Pygm (muscle glycogen phosphorylase)
- Syp (synaptophysin)
- Tmem14c (transmembrane protein 14C)

Structure: pelvic girdle musculature
Identifier: EMAPA:18184
Parent terms: part of girdle musculature
Child terms with annotated genes: pelvic girdle muscle (19); gluteus maximus (5)
